# RPS24

Organism: Homo sapiens
Source: Enrichr library huMAP
Set type: proteins that physically interact with the named protein or belong to its complex
Resource: http://proteincomplexes.org/

Genes (54):
RPF2, RIOX2, ZNF771, UPF1, CCDC137, FTSJ3, DDX47, RBM28, GZF1, MRTO4, NOP56, LARP1, ZNF622, RRP8, RRP1B, DHX57, NOC3L, MYBBP1A, GNL3, LLPH, LARP7, DDX24, RPL26L1, IMP3, NOP16,
DDX21, ZCCHC3, RPL17, RPS5, NOP53, MPHOSPH10, NIP7, RRP9, DDX31, PABPC4, IGF2BP3, PES1, RPS17, RPL36A, NSA2, IMP4, GTPBP4, STAU2, TSR1, DHX30, LYAR, RPL26, REXO4, DKC1, RPL7L1,
DDX27, ZNF770, EBNA1BP2, RRS1
